# UUUUCAU

Organism: Homo sapiens
Source: miEAA, miRBase Seed family mature

microRNAs (1):
hsa-miR-335-3p
